Disease: oculocutaneous albinism type VI
Species: Homo sapiens
Database: Alliance of Genome Resources disease annotations
Description: An oculocutaneous albinism that has material basis in an autosomal recessive null mutation of the SLC24A5 gene on chromosome 15q21.1.
Identifier: DOID:0080614
Synonyms: OCA6; oculocutaneous albinism-6; OCULOCUTANEOUS ALBINISM TYPE 6; SLC24A5-RELATED CONDITION; SLC24A5-RELATED DISORDERS
Parent terms: is a Nonsyndromic Oculocutaneous Albinism
Evidence codes: IAGP association of genotype and phenotype

Associated genes (1):
- SLC24A5 (solute carrier family 24 member 5): implicated, IAGP
